Set: SSA3
Species: Saccharomyces cerevisiae
Database: Enrichr library PPI Hub Proteins
Set type: proteins that physically interact with the named protein or belong to its complex
Resource: http://amp.pharm.mssm.edu/X2K

Genes (312):
ACE2 ACO1 ADH2 ADR1 AGP1 AHA1 AIM23 ALG5 AOS1 ARO1 ARO3 ATG11 ATG2 ATG3 ATG8 ATM1 ATP12 ATP14 BBC1 BCD1 BCH1 BIG1 BNI1 BSC6 BUD14
BUD2 BUD22 BUD3 CAB3 CBK1 CCE1 CCP1 CCT7 CDC21 CDC34 CDC39 CDC40 CDC43 CDC53 CDC73 CEG1 CFT1 CFT2 CHD1 CIN8 CLP1 CPR7 CSG2 CSR2 CTK3
CUS1 CWC23 CYR1 CYS4 DFM1 DIA2 DIS3 DPH2 ECM10 ECM16 ECM29 ECM4 EFB1 ELM1 ELP4 EMC5 EMP24 ENO1 ENO2 ENP1 ENT5 ERG3 ERP2 ESC1 ESF2
EXO1 FAD1 FAP1 FBA1 FBP26 FMT1 FOL2 FRE5 FUN30 FYV7 GCN1 GCN2 GCN5 GGA2 GIC1 GIP3 GLC7 GND1 GSC2 GTO1 GTT2 HBS1 HEM13 HFA1 HHT1
HIS7 HPR1 HRB1 HRD1 HRT1 HSP30 HSP82 HTA2 IDI1 IES3 IFA38 IMD4 IMH1 IRE1 IRR1 ISA1 ISW1 ISW2 KAR3 KEL3 KIN2 KIN4 KOG1 KRE5 KTI11
LAS17 LSB3 LYS14 MAL12 MAL33 MDS3 MEC1 MET6 MGM1 MIP1 MIP6 MIS1 MLP1 MLP2 MMS1 MMS22 MND2 MRP7 MRPL10 MRPL9 MRPS5 MSB3 MSH1 MSH3 MSH4
MSN4 MSS1 MTG1 MVP1 NAB3 NAM9 NAP1 NDC80 NIP100 NOP13 NOP56 NTG1 NUP2 NUP57 OKP1 OLA1 OSH2 OSM1 OSW1 PAN2 PDC1 PDI1 PDR3 PEP3 PET20
PET8 PFK26 PHD1 PHO91 PIF1 PKH1 PKH3 PKR1 PLP2 PMD1 PMT1 POL3 POP2 PPH22 PPH3 PRP40 PRP8 PRS3 PRS4 PRS5 PRT1 PSH1 PSK2 PSR1 PSY4
RAD23 RAD30 RAD33 RAD50 RAD51 RAD53 RAI1 RFC3 RFX1 RGC1 RHO1 RIF2 RNP1 RNR4 RNT1 RPG1 RPL17B RPL38 RPN14 RPS30A RPT6 RRB1 RRG8 RRP5 RSC6
RTG2 RTS2 RTT101 SAC1 SAM2 SAP4 SAY1 SCC2 SEC21 SEC28 SER1 SER2 SFB2 SGF11 SHP1 SIP3 SIR4 SIS2 SKG3 SKI3 SKP1 SMC1 SMX3 SNF1 SNU66
SPA2 SPC110 SPT6 SRB2 SRB4 SRP101 SRP21 SRP40 SSA1 SSA2 SSA4 SSB1 SSB2 SSE1 SSE2 STB6 STE14 STE24 STH1 SUA7 SUB1 SWC7 SWI3 SWI4 TAO3
TAZ1 TDH2 TDH3 TEF1 TFC8 TFS1 THO2 THP2 THR1 TIF3 TIF4631 TOA2 TOR1 TRK2 TRM12 TSR1 UBC13 UBP1 UBP10 UBP2 ULS1 URA2 UTP10 VAS1 VID30
VIP1 VMA1 VOA1 VPS53 YDJ1 YIP3 YOR1 YRA1 YSC83 YSW1 ZDS1 ZIP1
